# Cytosolic DNA sensing pathway

Organism: Homo sapiens
Source: Harmonizome dataset WikiPathways Pathways 2024
Set type: pathway
Association: protein-pathway associations from curated pathways
Measurement: association by literature curation

Genes (74):
- ADAR (adenosine deaminase RNA specific)
- AIM2 (absent in melanoma 2)
- ATG12 (autophagy related 12)
- ATG5 (autophagy related 5)
- CASP1 (caspase 1)
- CASP10 (caspase 10)
- CASP8 (caspase 8)
- CCL4 (C-C motif chemokine ligand 4)
- CCL4L1 (C-C motif chemokine ligand 4 like 1)
- CCL4L2 (C-C motif chemokine ligand 4 like 2)
- CCL5 (C-C motif chemokine ligand 5)
- CGAS (cyclic GMP-AMP synthase)
- CHUK (component of inhibitor of nuclear factor kappa B kinase complex)
- CXCL10 (C-X-C motif chemokine ligand 10)
- CYLD (CYLD lysine 63 deubiquitinase)
- FADD (Fas associated via death domain)
- IFNA1 (interferon alpha 1)
- IFNA10 (interferon alpha 10)
- IFNA13 (interferon alpha 13)
- IFNA14 (interferon alpha 14)
- IFNA16 (interferon alpha 16)
- IFNA17 (interferon alpha 17)
- IFNA2 (interferon alpha 2)
- IFNA21 (interferon alpha 21)
- IFNA4 (interferon alpha 4)
- IFNA5 (interferon alpha 5)
- IFNA6 (interferon alpha 6)
- IFNA7 (interferon alpha 7)
- IFNA8 (interferon alpha 8)
- IFNB1 (interferon beta 1)
- IKBKB (inhibitor of nuclear factor kappa B kinase subunit beta)
- IKBKE (inhibitor of nuclear factor kappa B kinase subunit epsilon)
- IKBKG (inhibitor of nuclear factor kappa B kinase regulatory subunit gamma)
- IL18 (interleukin 18)
- IL1B (interleukin 1 beta)
- IL33 (interleukin 33)
- IL6 (interleukin 6)
- IRF3 (interferon regulatory factor 3)
- IRF7 (interferon regulatory factor 7)
- ISG15 (ISG15 ubiquitin like modifier)
- MAVS (mitochondrial antiviral signaling protein)
- NFKB1 (nuclear factor kappa B subunit 1)
- NFKBIA (NFKB inhibitor alpha)
- NFKBIB (NFKB inhibitor beta)
- NLRX1 (NLR family member X1)
- POLR1C (RNA polymerase I and III subunit C)
- POLR1D (RNA polymerase I and III subunit D)
- POLR2E (RNA polymerase II, I and III subunit E)
- POLR2F (RNA polymerase II, I and III subunit F)
- POLR2H (RNA polymerase II, I and III subunit H)
- POLR2K (RNA polymerase II, I and III subunit K)
- POLR2L (RNA polymerase II, I and III subunit L)
- POLR3A (RNA polymerase III subunit A)
- POLR3B (RNA polymerase III subunit B)
- POLR3C (RNA polymerase III subunit C)
- POLR3D (RNA polymerase III subunit D)
- POLR3E (RNA polymerase III subunit E)
- POLR3F (RNA polymerase III subunit F)
- POLR3G (RNA polymerase III subunit G)
- POLR3GL (RNA polymerase III subunit GL)
- POLR3H (RNA polymerase III subunit H)
- POLR3K (RNA polymerase III subunit K)
- PYCARD (PYD and CARD domain containing)
- RELA (RELA proto-oncogene, NF-kB subunit)
- RIGI (RNA sensor RIG-I)
- RIPK1 (receptor interacting serine/threonine kinase 1)
- RIPK3 (receptor interacting serine/threonine kinase 3)
- RNF125 (ring finger protein 125)
- STING1 (stimulator of interferon response cGAMP interactor 1)
- TBK1 (TANK binding kinase 1)
- TRADD (TNFRSF1A associated via death domain)
- TREX1 (three prime repair exonuclease 1)
- TRIM25 (tripartite motif containing 25)
- ZBP1 (Z-DNA binding protein 1)

Link: https://www.wikipathways.org/pathways/WP4655.html
